# protein localization to phagocytic vesicle

Organism: Sus scrofa
Source: Gene Ontology annotations
Aspect: biological process
Evidence codes: IEA electronic annotation

A process in which a protein is transported to, or maintained in, a location within a phagocytic vesicle.

Genes annotated directly (2):
- AP3B1 (adaptor related protein complex 3 subunit beta 1): involved in, IEA
- TAX1BP1 (Tax1 binding protein 1): involved in, IEA

Identifier: GO:1905161
Synonyms: protein localisation in phagocytic vesicle; protein localisation to phagocytic vesicle; protein localisation to phagosome; protein localization in phagocytic vesicle; protein recruitment to phagosome
Parent terms: is a protein localization to organelle
